ZCCHC18 (Homo sapiens): relations recorded in curated interaction databases

ZCCHC18 interacts with DDX39A (BioGRID) [PMID 32393512]; EGFR (BioGRID) [PMID 28065597].